Organism: Xenopus tropicalis
Source: Alliance of Genome Resources disease annotations
Evidence codes: IEA electronic annotation

Associated genes (3):
- itga2 (integrin subunit alpha 2): implicated via orthology, IEA based on ITGA2 (Hsa)
- itga2b (integrin subunit alpha 2b): implicated via orthology, IEA based on ITGA2B (Hsa)
- itgb3 (integrin subunit beta 3): implicated via orthology, IEA based on ITGB3 (Hsa), Itgb3 (Mmu)

Disease: Glanzmann thrombasthenia 1
A blood coagulation disease characterized by autosomal recessive inheritance of failure of platelet aggregation and absent or diminished clot retraction that has material basis in mutation in the ITGA2B or ITGB3 genes on chromosome 17q21.32.
Identifier: DOID:2219
Synonyms: BDPLT2; deficiency of GP 2b 3a complex; Glanzmann's thrombasthenia; Glanzmann thrombasthenia; Glanzmann Thrombasthenia, Type A; Glycoprotein Complex IIb IIIa, Deficiency Of
Parent terms: is a blood platelet disease; is a Inherited Blood Coagulation Disease
